endochondral bone morphogenesis
Danio rerio, FishEnrichr library Phenotype GeneRIF Predicted zscore

Set type: genes predicted for the term from their co-expression with genes already linked to it

Genes (64):
- ackr3b (atypical chemokine receptor 3b)
- ajuba (ajuba LIM protein)
- akap12b (A-kinase anchoring protein 12b)
- akt2 (AKT serine/threonine kinase 2)
- amotl2a (angiomotin like 2a)
- arf1 (ARF GTPase 1)
- bmp2a (bone morphogenetic protein 2a)
- bmper (BMP binding endothelial regulator)
- boc (BOC cell adhesion associated, oncogene regulated)
- cdh2 (cadherin 2, type 1, N-cadherin (neuronal))
- cemip2 (cell migration inducing hyaluronidase 2)
- col18a1a (collagen type XVIII alpha 1 chain a)
- creb3l2 (cAMP responsive element binding protein 3 like 2)
- ctcf (CCCTC-binding factor (zinc finger protein))
- ctnna1 (catenin alpha 1)
- cyp26b1 (cytochrome P450 family 26 subfamily B member 1)
- dld (deltaD)
- dlx3b (distal-less homeobox 3b)
- dvl2 (dishevelled segment polarity protein 2)
- elavl1a (ELAV like RNA binding protein 1a)
- ephb4a (eph receptor B4a)
- ephb4b (eph receptor B4b)
- etv4 (ETS variant transcription factor 4)
- fbl (fibrillarin rRNA 2'-O-methyltransferase)
- fbn3 (fibrillin 3)
- fgfr1a (fibroblast growth factor receptor 1a)
- foxc1b (forkhead box C1b)
- frem1b (Fras1 related extracellular matrix 1b)
- fzd7a (frizzled class receptor 7a)
- fzd7b (frizzled class receptor 7b)
- gli2a (GLI family zinc finger 2a)
- gli2b (GLI family zinc finger 2b)
- gpc4 (glypican 4)
- gspt1l (G1 to S phase transition 1, like)
- hcfc1a (host cell factor C1a)
- hdac1 (histone deacetylase 1)
- id1 (inhibitor of DNA binding 1, HLH protein)
- ifitm5 (interferon induced transmembrane protein 5)
- igf2bp1 (insulin like growth factor 2 mRNA binding protein 1)
- ism1 (isthmin 1)
- kremen1 (kringle containing transmembrane protein 1)
- krt8 (keratin 8)
- lamb1a (laminin subunit beta 1a)
- lfng (LFNG O-fucosylpeptide 3-beta-N-acetylglucosaminyltransferase)
- mmp14a (matrix metallopeptidase 14a (membrane-inserted))
- net1 (neuroepithelial cell transforming 1)
- nucleolin (nucleolin multifunctional protein)
- pard6gb (par-6 family cell polarity regulator gamma b)
- plod1a (procollagen-lysine, 2-oxoglutarate 5-dioxygenase 1a)
- ptch2 (patched 2)
- rac1a (Rac family small GTPase 1a)
- ror2 (receptor tyrosine kinase-like orphan receptor 2)
- sae1 (SUMO1 activating enzyme subunit 1)
- sdc2 (syndecan 2)
- serpinh1b (serpin peptidase inhibitor, clade H (heat shock protein 47), member 1b)
- smarca4a (SWI/SNF related BAF chromatin remodeling complex subunit ATPase 4a)
- smo (smoothened, frizzled class receptor)
- snai1a (snail family zinc finger 1a)
- sparc (secreted protein, acidic, cysteine-rich (osteonectin))
- vangl2 (VANGL planar cell polarity protein 2)
- vclb (vinculin b)
- wnt5b (wingless-type MMTV integration site family, member 5b)
- yap1 (Yes1 associated transcriptional regulator)
- znf503 (zinc finger protein 503)
